Gene list: HP_AMINOACIDURIA
Species: Homo sapiens
Database: MSigDB 2026.2.Hs, Human Phenotype Ontology
Description: Aminoaciduria. An increased concentration of an amino acid in the urine. [https://orcid.org/0000-0002-5316-1399]
Exact source: HP:0003355

Members (152):
AASS, ABAT, ABCD4, ACADM, ACAT1, AGXT2, ALDH4A1, ALDH5A1, ALDH6A1, ALDOB, ARG1, ASL, ASPA, ASPH, ATP7B, ATPAF2, BCS1L, BOLA3, CAMKMT, CASR, CBS, CLCN5, CLTRN, COA8, COX10,
COX15, COX6B1, CPS1, CTH, CTNS, CYP27B1, CYP2R1, DDB2, DGUOK, DHTKD1, DMGDH, EHHADH, ERCC2, ERCC3, ERCC4, ERCC5, ETFA, ETFB, ETFDH, FAH, FARS2, FASTKD2, FDXR, FH, FOCAD,
FTCD, GALE, GALT, GATM, GCLC, GEMIN4, GGT1, GLDC, GLYCTK, GPHN, GSS, GUCY2D, HAL, HCFC1, HGD, HIBCH, HNF4A, HPD, IARS2, IBA57, IVD, KYNU, LETM1, LIPT1, LMBRD1,
MARS1, MCCC2, MMACHC, MMADHC, MOCS1, MOCS2, MOCS3, MT-TN, MT-TS1, MTHFR, MTR, MTRR, NADK2, NAGA, NDUFAF6, NEU1, NFS1, NFU1, NGLY1, OAT, OCRL, OPLAH, OTC, PAH, PCCA,
PCCB, PET100, PEX1, PEX5, PHYKPL, PLOD2, PPM1B, PRDX1, PREPL, PRODH, PTH1R, RFC4, RRM2B, SARDH, SCO1, SCO2, SLC13A3, SLC19A2, SLC1A1, SLC25A13, SLC25A15, SLC2A2, SLC34A1, SLC35A1, SLC35C1,
SLC36A2, SLC3A1, SLC6A18, SLC6A19, SLC6A20, SLC7A7, SLC7A9, SPINK5, SUCLA2, SUOX, SURF1, TACO1, TAT, TDO2, THAP11, TK2, TNFRSF11A, TNFRSF11B, TRNT1, TRPV6, UMPS, UPB1, UQCRB, VIPAS39, VPS33B,
XPA, XPC
